Relations of Homo sapiens CDO1 in MSigDB transcription factor motif sets, through Pathway Commons

CDO1 has its expression controlled by LEF1; REPIN1; VSX1.